ATP-dependent activity, acting on DNA
Danio rerio, Gene Ontology annotations

Catalytic activity that acts to modify DNA, driven by ATP hydrolysis.

Identifier: GO:0008094
Synonyms: adenosinetriphosphatase (DNA-dependent); ATPase activity, acting on DNA; ATPase, acting on DNA; DNA dependent ATPase activity; DNA-dependent adenosinetriphosphatase activity; DNA-dependent ATPase activity
Parent terms: is a catalytic activity, acting on DNA; is a ATP-dependent activity
Child terms with annotated genes: DNA helicase activity (41); DNA clamp loader activity (4); DNA topoisomerase type II (double strand cut, ATP-hydrolyzing) activity (2); DNA translocase activity (2); DNA/RNA helicase activity (2); ATP-dependent DNA/DNA annealing activity (1); DNA clamp unloader activity (2); ATP-dependent chromatin remodeler activity (19); ATP-dependent DNA damage sensor activity (10)
Aspect: molecular function
Evidence codes: IBA biological aspect of ancestor; IDA direct assay; IEA electronic annotation; ISS sequence or structural similarity

Genes annotated directly (7):
- top2b (DNA topoisomerase II beta): enables, ISS
- ttf2 (transcription termination factor, RNA polymerase II): enables, IBA; IEA
- rbbp4 (retinoblastoma binding protein 4): contributes to, ISS
- top2a (DNA topoisomerase II alpha): enables, ISS
- hltf (helicase like transcription factor): enables, IBA
- rad51d (RAD51 paralog D): enables, IBA
- rad54l (RAD54 like): enables, IDA PMID:15806108

Genes annotated directly: enables, IEA (4):
- chd8 (chromodomain helicase DNA binding protein 8)
- ruvbl2 (RuvB-like AAA ATPase 2)
- rad51 (RAD51 recombinase)
- ruvbl1 (RuvB-like AAA ATPase 1)

Further genes annotated to more specific terms (69):
ddx11, bptf, chd9, helz2a, msh5, msh3, supv3l1, rad54b, chtf18, ercc6, chd6, si:dkey-29j8.3, smarcal1, dhx9, helz2b, chd1l, xrcc2, ighmbp2, recql, hfm1, ercc3, atad5a, mcm3, polq, g3bp1,
recql5, mlh1, chd7, xrcc5, srcap, dhx30, mcm2, chd4a, dna2, upf1, msh4, recql4, twnk, smarcad1b, smarca5, pif1, blm, mlh3, mcm8, chd2, fancm, helb, rad54l2, chd3, wrn,
smarcad1a, ino80, atad5b, rtel1, chd1, brip1, mcm9, rad17, rfc1, smarca1, chd4b, dhx36, helq, fbh1, xrcc6, pms1, rfc2, pms2, ascc3
